Organism: Homo sapiens
Source: Harmonizome dataset HuGE Navigator Gene-Phenotype Associations
Set type: phenotype
Association: gene-phenotype associations by automated GWAS curation
Measurement: genetic association by text-mining

Genes (46):
- AGT (angiotensinogen)
- IL4 (interleukin 4)
- DSP (desmoplakin)
- CDKN1A (cyclin dependent kinase inhibitor 1A)
- MDGA2 (MAM domain containing glycosylphosphatidylinositol anchor 2)
- TGFB1 (transforming growth factor beta 1)
- IL1R1 (interleukin 1 receptor type 1)
- IL2 (interleukin 2)
- CXCL5 (C-X-C motif chemokine ligand 5)
- ERBB3 (erb-b2 receptor tyrosine kinase 3)
- ATP11A (ATPase phospholipid transporting 11A)
- STN1 (STN1 subunit of CST complex)
- FCGR3B (Fc gamma receptor IIIb)
- DPP9 (dipeptidyl peptidase 9)
- FCGR2A (Fc gamma receptor IIa)
- MUC5B (mucin 5B, oligomeric mucus/gel-forming)
- IL10 (interleukin 10)
- IL6 (interleukin 6)
- TLR3 (toll like receptor 3)
- TNF (tumor necrosis factor)
- MAPT-AS1 (MAPT antisense RNA 1)
- ERBB2 (erb-b2 receptor tyrosine kinase 2)
- IL1RN (interleukin 1 receptor antagonist)
- IL12A (interleukin 12A)
- SPPL2C (signal peptide peptidase like 2C)
- EGFR (epidermal growth factor receptor)
- IL4R (interleukin 4 receptor)
- MMP7 (matrix metallopeptidase 7)
- IL1B (interleukin 1 beta)
- IL1A (interleukin 1 alpha)
- PTX3 (pentraxin 3)
- TCN2 (transcobalamin 2)
- IL13 (interleukin 13)
- HLA-DRB1 (major histocompatibility complex, class II, DR beta 1)
- CR1 (complement C3b/C4b receptor 1 (Knops blood group))
- VEGFA (vascular endothelial growth factor A)
- IFNG (interferon gamma)
- SERPINE1 (serpin family E member 1)
- CXCL10 (C-X-C motif chemokine ligand 10)
- ACE (angiotensin I converting enzyme)
- TOLLIP (toll interacting protein)
- TERT (telomerase reverse transcriptase)
- TP53 (tumor protein p53)
- PTGS2 (prostaglandin-endoperoxide synthase 2)
- TERC (telomerase RNA component)
- MMP1 (matrix metallopeptidase 1)

Set: Idiopathic Pulmonary Fibrosis
An idiopathic interstitial pneumonia which is a distinctive type of chronic fibrosing interstitial pneumonia with thick scarring in the lung creating a honeycomb appearance. The main symptoms start insidiously as shortness of breath on exertion, cough, and diminished stamina. Other common complaints include weight loss and fatigue. The level of oxygen in the blood decreases, and the skin may take on a bluish tinge (called cyanosis) and the ends of the fingers may become thick or club-shape. In most people, symptoms worsen over a period ranging from about 6 months to several years. (Human Disease Ontology, DOID_0050156)
